Organism: Homo sapiens
Source: Harmonizome dataset GeneRIF Biological Term Annotations
Set type: biological term
Association: gene-biological term associations from literature-supported statements describing functions of genes
Measurement: association by literature curation

Genes (30):
BCL6, CDK6, CLDN1, DUSP22, ELAVL1, ELN, EZH2, HDAC3, IFNL1, IL23A, MIR17, MIR29A, MIR29B1, MIR29B2, MIR29C, MIR30A, MIR34A, MYBL2, MYC, NEWENTRY, NKRF, NOD2, PTGS2, RNASEL, SLC16A1,
TDG, TGFB1, TNFAIP3, TP53, WIF1

Gene set: mir29
